# KDM5B (lysine demethylase 5B)

Organism: Homo sapiens
Source: ChEA3 tissue library, other lower GI
Content: genes co-expressed with the factor in samples of this tissue

Co-expressed genes (300):
TP53BP1, KIDINS220, CLASP1, SCAF8, ANKRD17, KMT2A, NSD1, CHD8, PBX1, CKAP5, YLPM1, ANAPC1, ASH1L, ARID2, ROBO1, NF1, SEC31A, USP34, ADGRA3, TTC3, HUWE1, TRIP12, SETD2, EIF4G3, ICE1,
CACHD1, ADNP, ZFYVE9, YEATS2, MGA, ANKRD50, ZMYM4, FER, PRKDC, CEP170, EPG5, BRD10, DOCK1, NOTCH2, DIP2B, TBC1D5, ALMS1, ZBED6, TUSC3, SETD5, CDH11, IARS1, EIF4G2, ZNF532, DYNC2H1,
CPLANE1, NUP205, FOCAD, CDK13, TET2, RNF169, MSH6, RABGAP1, QSER1, DST, BLTP1, LRP6, MBD5, MYCBP2, IPO9, TP53BP2, MYO1B, RYK, TASOR2, TTL, TNKS, XRCC5, MAML2, KLHL11, FAM186B,
MAP3K4, NUP98, STAG1, RTTN, PTPN13, FNDC3B, BPTF, RHOBTB1, POGK, PSMD10P1, UBR5, DICER1, TPR, MRTFB, ATF7IP, ZNF462, ATMIN, GEMIN5, RBFOX2, USP24, ARHGAP28, BMPR2, ERCC6, ATG2B, AL109923.1,
CBX5, MPDZ, HECTD1, MACF1, CDC42BPA, MDN1, ARHGAP21, SETBP1, RAPGEF2, VPS13B, HYDIN2, ACACA, CDK14, SETX, EXOC2, DHX9, KLF12, CLASP2, AC109631.1, KDM1A, XPO7, AHCTF1, IPO5, RBM12, RAB11FIP1P1,
HACD3, NUP133, DDHD1, GPRASP2, SF3B3, ZNF134, CLTC, KAT6A, CNOT1, AMER1, ZBTB39, PPP2R3A, SPG11, FSTL1, KCTD20, INVS, ERCC6L2, FBXO38, CBL, EXOC4, PCDH18, ERC1, RLIM, TRIO, DNAJC13,
RAB3GAP2, RP11-486G15.1, DLC1, GIT2, PSME4, INPP5F, SYNE1, SIN3A, TET1, ZNF318, WNK1, GTF3C4, DOCK7, BBS9, KMT2C, EP300, MIA3, TAS2R30, COL5A2, RALGAPA1, PSD3, ARID1B, ECPAS, UBR4, CAMSAP2,
NIN, HERC1, RP11-677M14.6, DDX18P1, SEC24B, EPC2, RABEP1, STARD9, ARHGEF12, AQR, RFX7, ASCC3, MYO9A, ZZZ3, POU2F1, ZNF638, TJP1, COPB2, TAS2R3, ZDBF2, IRS1, AGO1, WDFY3, AC124312.1, ABI2,
DYRK1A, TANC2, TRAPPC11, SACS, CCDC136, REPS1, NCBP1, PBRM1, TSPYL5, ZC3H14, TTC28, JMJD1C, CPED1, RP11-301M17.2, UBE4B, HSPA8, ZNF594, RP11-274J7.3, BNC2, COPG2, NBEA, USP32, POFUT3, PRR14L, PDGFC,
POLA1, SBNO1, UBR1, UTP25, PCM1, DOCK4, USP17L7, TSC1, BIRC6, POLR1B, MEX3C, PHF3, PRH2, UBR3, GATAD2B, FBN1, RAB3GAP1, HEATR1, ATM, AKT3, KIAA1549, PDS5A, KIAA0825, KDM3B, RP11-432B6.1,
PIK3C3, RP11-201O14.2, TOPBP1, ZNF792, ELP1, TIGD1, CAND1, UTP20, ST6GALNAC3, TMEM14EP, RP11-508N12.3, PTPN2P2, NEGR1, PRDM5, AC004824.1, AC004824.2, PCDHGC4, TAB2, RP11-797J4.1, ZBTB5, RP11-539G18.1, FBXL4, RP11-311B14.1, PIK3R4, NUP160,
RPS6KC1, AK3P5, ATF6, ZNF286A, TPP2, CHD9, GTF2I, ROBO2, EIF4B, BMPR1A, KIAA0753, EMSY, UBE2CP1, ZNF518B, AC006994.1, PCDHGC5, ZBTB40, RP11-46A10.6, CAMSAP1, DYM, RP11-713H12.2, MED23, KLHDC10, RP11-420A21.1, SHOC1
